Rubrivivax gelatinosus IL144: curated Gene Ontology annotations
Source: UniProt-GOA
Evidence codes: ISS sequence or structural similarity

plasma membrane-derived chromatophore membrane (cellular component, GO:0042717)
- pufC (Photosynthetic reaction center cytochrome c subunit): located in, ISS
